# cellular response to magnesium ion (GO:0071286)

Organism: Rattus norvegicus
Source: miEAA, GO Annotations indirect mature

microRNAs (2):
rno-miR-132-3p, rno-miR-139-5p
